Compounds and their targets, Probes & Drugs
Organism: Homo sapiens

Methyl 5-bromo-1H-indole-3-carboxylate: NR4A2 (cellular pActivity 4.82)
NW-1689: NR4A2 (cellular pActivity 5.1)
IP7e: NR4A2 (cellular pActivity 8.41)
PD193155: NR4A2 (covalent)
Nurr1 agonist 8: NR4A3 (agonist; biochemical pActivity 6.82; cellular pActivity 6.82); NR4A1 (agonist; biochemical pActivity 7.4; cellular pActivity 7.4); NR4A2 (binding agent, agonist; biochemical pActivity 6.91; cellular pActivity 7.37)
compound 6N [PMID: 31419141]: NR5A1 (biochemical pActivity 5.85); NR5A2 (agonist; biochemical pActivity 7.82; cellular pActivity 7.0)
RJW100: NR5A1 (biochemical pActivity 5.92); NR5A2 (biochemical pActivity 6.43; cellular pActivity 5.96)
DLPC: NR5A1 (biochemical pActivity 6.07); NR5A2 (biochemical pActivity 7.09)
RJW103: NR5A1 (biochemical pActivity 6.5); NR5A2 (biochemical pActivity 5.9)
ML017: NR5A1 (biochemical pActivity 6.7)
(Iso)-RJW100: NR5A1 (biochemical pActivity 7.2); NR5A2 (biochemical pActivity 6.4)
RJW100: NR5A2 (agonist; biochemical pActivity 6.21); NR5A1 (agonist; biochemical pActivity 7.5)
LRH-1 Inhibitor-3: NR5A2 (biochemical pActivity 5.3)
PD171121: NR5A2 (biochemical pActivity 5.51)
SS-RJW100: NR5A2 (biochemical pActivity 5.92)
PD128233: NR5A2 (biochemical pActivity 6.28; cellular pActivity 6.0); NR5A1 (biochemical pActivity 7.04)
ML 179: NR5A2 (cellular pActivity 6.5)
LRH-1 agonist-2: NR5A2 (cellular pActivity 7.02)
PD084254: NRAS (biochemical pActivity 4.78); FLT3 (biochemical pActivity 5.93); IRAK4 (biochemical pActivity 8.22)
RMC-4998: NRAS (biochemical pActivity 5.26); KRAS (biochemical pActivity 5.26)
SCH54292: NRAS (biochemical pActivity 6.3); KRAS (biochemical pActivity 6.16)
PERILLYL ALCOHOL: NRAS (modulator)
Glycon Wo: NRIP1 (biochemical pActivity 5.44)
ATWLPPR Peptide: NRP1 (biochemical pActivity 4.08; cellular pActivity 4.72)
PD128022: NRP1 (biochemical pActivity 4.47; cellular pActivity 4.47)
Tuftsin: NRP1 (biochemical pActivity 4.6)
PD145160: NRP1 (biochemical pActivity 4.95)
PD145164: NRP1 (biochemical pActivity 4.97)
PD145161: NRP1 (biochemical pActivity 5.14)
H-KPPR-OH: NRP1 (biochemical pActivity 5.34; cellular pActivity 4.85)
NRP1 antagonist 1: NRP1 (cellular pActivity 4.72)
EG 00229: NRP1 (competitive inhibitor; biochemical pActivity 5.05; cellular pActivity 5.1); NPR1 (cellular pActivity 5.54)
EG01377: NRP1 (competitive inhibitor; biochemical pActivity 6.05; cellular pActivity 5.88)
Desalkylflurazepam: NS1 (biochemical pActivity 4.45); LMNA (biochemical pActivity 4.45); FFP (biochemical pActivity 4.0)
ONPG: NS1 (biochemical pActivity 4.5)
WAY-322085: NS1 (biochemical pActivity 4.65)
WAY-277253: NS1 (biochemical pActivity 4.65)
WAY-275648: NS1 (biochemical pActivity 4.65); AMPC (biochemical pActivity 4.35)
NORCHLORCYCLIZINE: NS1 (biochemical pActivity 4.65); AMPC (biochemical pActivity 5.25); NPR2 (antagonist)
WAY-306173: NS1 (biochemical pActivity 4.65); GAA (biochemical pActivity 4.95); RORC (biochemical pActivity 5.05)
